Organism: Homo sapiens
Source: DisGeNET, all sources
Class: Disease or Syndrome

Score below 0.1, mostly text-mined (34):
IFNA1, IFNA13, RTN2, BCAR3, XPO1, ERVW-1, ERVK-20, AGT, ALB, CAMP, CASP3, EPHB2, HPD, IL1B, ISG20, PGR, POU5F1, MAPK1, SAT1, SOX2, TXN, VEGFC, CDR3, IL32, KLF4,
SH2D3C, SH2D3A, TBC1D8, SMUG1, VAC14, ERVK-6, GLIS1, ERVK-18, ERVK-32

Disease: Venezuelan equine encephalomyelitis
UMLS: C0014078
